Relations of Homo sapiens ZNF862 in curated interaction databases, through Pathway Commons

ZNF862 interacts with ATN1 (IntAct) [PMID 16713569]; ATXN7L1 (IntAct) [PMID 12421765]; TTC28 (IntAct) [PMID 12421765]; VIRMA (BioGRID) [PMID 29507755]; YTHDC1 (BioGRID) [PMID 34048709].